Post-Traumatic Osteoporosis
Homo sapiens, DisGeNET, all sources

UMLS: C0751406
Class: Disease or Syndrome

Score 0.3 or more (61):
ACTG1 ADCY5 ANXA2 ATIC CA2 CALCR COL1A1 COL1A2 CYP19A1 CYP24A1 ENO1 FGA FGB GAPDH GPD2 GPX1 GSN IDH2 IL6 IL6R LRP5 LTF PNP TNFRSF11B OXCT1
P4HB PKM PLEK POMC PSMA2 PSMA5 PTH REN RSU1 CLEC11A SOD2 TGFB1 TLN1 TPI1 TPM4 U2AF1 VCL VDR WNT1 PDLIM4 TNFSF11 KL WDR1 GPC6 TUBA1B
CAP1 CCT2 PRDX3 PARK7 MGLL DAAM2 PGLS ZDHHC13 GORAB ANTXR2 RAB7B
